# Cancer cell, Kidney, Microphthalmia-associated Transcription Factor Family Aberration-associated Renal Cell Carcinoma

Organism: Homo sapiens
Source: CellMarker 2.0
Tissue: Kidney
Condition: Microphthalmia-associated Transcription Factor Family Aberration-associated Renal Cell Carcinoma

Marker genes (1):
- TRIM63 (tripartite motif containing 63): experiment (PMID 33854184)

Cell Ontology: CL:0001064
Papers: TRIM63 is a sensitive and specific biomarker for MiT family aberration-associated renal cell carcinoma. Modern pathology : an official journal of the United States and Canadian Academy 2021 (PMID 33854184)
